# ppi

Organism: Homo sapiens
Source: Harmonizome dataset GeneRIF Biological Term Annotations
Set type: biological term
Association: gene-biological term associations from literature-supported statements describing functions of genes
Measurement: association by literature curation

Genes (22):
- CSTA (cystatin A)
- IL1B (interleukin 1 beta)
- JAK2 (Janus kinase 2)
- DRD3 (dopamine receptor D3)
- HTR2A (5-hydroxytryptamine receptor 2A)
- COMT (catechol-O-methyltransferase)
- HTR1A (5-hydroxytryptamine receptor 1A)
- GNAS (GNAS complex locus)
- CYP2C9 (cytochrome P450 family 2 subfamily C member 9)
- IGF1 (insulin like growth factor 1)
- VKORC1 (vitamin K epoxide reductase complex subunit 1)
- NRG1 (neuregulin 1)
- SDC1 (syndecan 1)
- DSP (desmoplakin)
- ANKH (ANKH inorganic pyrophosphate transport regulator)
- POU1F1 (POU class 1 homeobox 1)
- PRKN (parkin RBR E3 ubiquitin protein ligase)
- PPIA (peptidylprolyl isomerase A)
- ABCC6 (ATP binding cassette subfamily C member 6)
- CYP2C19 (cytochrome P450 family 2 subfamily C member 19)
- IGFBP7 (insulin like growth factor binding protein 7)
- LGALS3 (galectin 3)
